microRNA set: GO0043281 regulation of cysteine type endopeptidase activity involved in apoptotic process
Species: Homo sapiens
Database: miEAA, miRWalk GO mature

microRNAs (28):
- hsa-let-7b-5p
- hsa-let-7c-5p
- hsa-miR-122-5p
- hsa-miR-125b-5p
- hsa-miR-126-3p
- hsa-miR-128-3p
- hsa-miR-138-5p
- hsa-miR-140-5p
- hsa-miR-145-5p
- hsa-miR-181d-5p
- hsa-miR-193b-3p
- hsa-miR-196a-5p
- hsa-miR-21-5p
- hsa-miR-25-3p
- hsa-miR-26b-5p
- hsa-miR-30c-5p
- hsa-miR-331-3p
- hsa-miR-34a-5p
- hsa-miR-34b-3p
- hsa-miR-34c-5p
- hsa-miR-429
- hsa-miR-455-3p
- hsa-miR-522-3p
- hsa-miR-615-3p
- hsa-miR-758-3p
- hsa-miR-9-5p
- hsa-miR-92a-3p
- hsa-miR-93-5p
